Organism: Homo sapiens
Source: Probes & Drugs

Targets (7):
- ALDH1A1 (aldehyde dehydrogenase 1 family member A1): biochemical pActivity 4.4
- LEF: biochemical pActivity 5.3
- MAPK1 (mitogen-activated protein kinase 1): biochemical pActivity 4.5
- PKM (pyruvate kinase M1/2): biochemical pActivity 7.05
- RAB9A (RAB9A, member RAS oncogene family): biochemical pActivity 5.45
- RORC (RAR related orphan receptor C): biochemical pActivity 4.65
- TSHR (thyroid stimulating hormone receptor): biochemical pActivity 5.1

Compound: PD120743
